positive regulation of cell adhesion molecule production
Rattus norvegicus, Gene Ontology annotations

Any process that increases the rate, frequency or extent of cell adhesion molecule production. Cell adhesion molecule production is the appearance of a cell adhesion molecule as a result of its biosynthesis or a decrease in its catabolism.

Identifier: GO:0060355
Parent terms: is a positive regulation of cellular process; is a regulation of cell adhesion molecule production
Regulates: positively regulates cell adhesion molecule production
Aspect: biological process
Evidence codes: IMP mutant phenotype; ISO sequence orthology

Genes annotated directly (3):
- Crebbp (CREB binding lysine acetyltransferase): involved in, IMP PMID:20926146
- Glrx (glutaredoxin): involved in, IMP PMID:17324929
- Mir144 (microRNA 144): acts upstream of or within, ISO
